Organism: Sus scrofa
Source: Gene Ontology annotations
Aspect: molecular function
Evidence codes: IBA biological aspect of ancestor; IEA electronic annotation; ISS sequence or structural similarity

Genes annotated directly (4):
- MDH1: enables, IEA; ISS; IBA
- MDH1B: enables, IBA
- MDH2: enables, IEA; IBA; ISS
- PHGDH: enables, IEA

GO term: L-malate dehydrogenase (NAD+) activity
Catalysis of the reaction: (S)-malate + NAD+ = oxaloacetate + NADH + H+.
Identifier: GO:0030060
Synonyms: NAD-L-malate dehydrogenase activity
Parent terms: is a malate dehydrogenase activity; is a oxidoreductase activity, acting on the CH-OH group of donors, NAD or NADP as acceptor
